Organism: Mus musculus
Source: Rat Genome Database disease ontology annotations
Further genes annotated only to more specific terms: 330
Evidence codes: IAGP association of genotype and phenotype; IDA direct assay; IEP expression pattern; IMP mutant phenotype; ISO sequence orthology

Genes annotated directly (73):
- Adap1 (ArfGAP with dual PH domains 1): ISO from CTD PMID:37156999
- Adipoq (adiponectin, C1Q and collagen domain containing): ISO PMID:18849144
- Ager (advanced glycosylation end product-specific receptor): ISO PMID:21939913
- Agt (angiotensinogen): ISO PMID:20717043
- Alpi (alkaline phosphatase, intestinal): ISO from ClinVar PMID:25741868; ISO PMID:29567797
- Ang (angiogenin, ribonuclease, RNase A family, 5): ISO PMID:20629092
- Ano6 (anoctamin 6): ISO PMID:23308121
- Apc (APC, WNT signaling pathway regulator): ISO from CTD PMID:18716850
- Apc2 (APC regulator of WNT signaling pathway 2): ISO from CTD PMID:18716850
- Atg16l1 (autophagy related 16 like 1): ISO from CTD PMID:26192919
- B2m (beta-2 microglobulin): ISO PMID:20015205
- Card9 (caspase recruitment domain family, member 9): ISO from CTD PMID:21983784
- Cdh2 (cadherin 2): IMP PMID:7502046
- Cnr2 (cannabinoid receptor 2): ISO from CTD PMID:30102254
- Crp (C-reactive protein, pentraxin-related): ISO PMID:22483567
- Cul2 (cullin 2): ISO from CTD PMID:21983784
- Cyba (cytochrome b-245, alpha polypeptide): ISO from ClinVar PMID:25741868
- Defa21 (defensin, alpha, 21): ISO from CTD PMID:18394979
- Esr2 (estrogen receptor 2 (beta)): ISO PMID:14500559
- Fgf23 (fibroblast growth factor 23): disease progression, ISO PMID:22551310
- Gal3st2 (galactose-3-O-sulfotransferase 2): ISO from ClinVar PMID:25147203
- Git2 (GIT ArfGAP 2): ISO from CTD PMID:37156999
- Gstm1 (glutathione S-transferase, mu 1): ISO PMID:21243434
- Gstt1 (glutathione S-transferase, theta 1): ISO PMID:21243434
- Hp (haptoglobin): IEP PMID:16775491
- Hpgd (hydroxyprostaglandin dehydrogenase 15 (NAD)): ISO PMID:16195422
- Hspa5 (heat shock protein family A (Hsp70) member 5): ISO PMID:21864296
- Hspa8 (heat shock protein family A (Hsp70) member 8): IEP PMID:21135124
- Icam1 (intercellular adhesion molecule 1): ISO PMID:15638228; ISO from CTD PMID:28067908
- Ifng (interferon gamma): treatment, IEP PMID:31062617
- Igf2 (insulin-like growth factor 2): ISO PMID:20683203 | disease progression, ISO PMID:12548059
- Igfbp3 (insulin-like growth factor binding protein 3): ISO PMID:15844718
- Ikbkb (inhibitor of kappaB kinase beta): treatment, IMP PMID:22018461
- Il10 (interleukin 10): IAGP from MouseDO; IMP PMID:22511846; ISO from ClinVar PMID:11121048; 3 more | treatment, IEP PMID:31062617
- Il18rap (interleukin 18 receptor accessory protein): ISO from CTD PMID:21983784
- Il19 (interleukin 19): ISO from ClinVar PMID:25741868
- Il1rn (interleukin 1 receptor antagonist): treatment, ISO PMID:12184521
- Il21r (interleukin 21 receptor): ISO PMID:19322899
- Il23r (interleukin 23 receptor): ISO from CTD PMID:21983784
- Il33 (interleukin 33): severity, ISO PMID:24491821
- Il5 (interleukin 5): susceptibility, IEP PMID:22018693
- Il6 (interleukin 6): ISO from CTD
- Inava (innate immunity activator): ISO from CTD PMID:21983784
- Irgm1 (immunity-related GTPase family M member 1): ISO from CTD PMID:26192919
- Itga4 (integrin alpha 4): ISO from CTD PMID:28067908
- Itgal (integrin alpha L): ISO from CTD PMID:28067908
- Itgb8 (integrin beta 8): ISO from CTD PMID:28067908
- Klkb1 (kallikrein B, plasma 1): ISO PMID:8625762
- Ltf (lactotransferrin): ISO PMID:9791051
- Mthfr (methylenetetrahydrofolate reductase): ISO PMID:17111197
- Muc19 (mucin 19): ISO from CTD PMID:21983784
- Nod2 (nucleotide-binding oligomerization domain containing 2): ISO from ClinVar PMID:11385576; ISO from CTD PMID:21983784
- Nos2 (nitric oxide synthase 2, inducible): ISO PMID:21958875
- Nox1 (NADPH oxidase 1): ISO from ClinVar PMID:28492532
- Npsr1 (neuropeptide S receptor 1): ISO PMID:17854592
- Pdgfb (platelet derived growth factor subunit B): ISO PMID:11780721
- Plcg2 (phospholipase C, gamma 2): ISO from CTD PMID:28067908
- Pomc (pro-opiomelanocortin-alpha): IDA PMID:9145424; IMP PMID:21741932
- Ptgs2 (prostaglandin-endoperoxide synthase 2): ISO from CTD PMID:11820457
- Ptpn22 (protein tyrosine phosphatase, non-receptor type 22 (lymphoid)): ISO from CTD PMID:21983784
- Rassf1 (Ras association (RalGDS/AF-6) domain family member 1): ISO from CTD PMID:24146755
- Sema3e (sema domain, immunoglobulin domain (Ig), short basic domain, secreted, (semaphorin) 3E): ISO from ClinVar PMID:25741868
- Sfrp1 (secreted frizzled-related protein 1): ISO from CTD PMID:18716850
- Sfrp2 (secreted frizzled-related protein 2): ISO from CTD PMID:18716850
- Slamf8 (SLAM family member 8): ISO from CTD PMID:28067908
- Slc11a1 (solute carrier family 11 (proton-coupled divalent metal ion transporters), member 1): ISO PMID:16059695; ISO from CTD PMID:16597321; ISO PMID:21128323
- Tgfb1 (transforming growth factor, beta 1): ISO from CTD PMID:29483653 | treatment, ISO PMID:28891831
- Themis (thymocyte selection associated): ISO PMID:22275874
- Tnf (tumor necrosis factor): IAGP from MouseDO; ISO from CTD PMID:15086448 | treatment, IMP PMID:12184521
- Tnfsf15 (tumor necrosis factor (ligand) superfamily, member 15): ISO from CTD PMID:26192919
- Tpmt (thiopurine methyltransferase): treatment, ISO PMID:17026564
- Vegfa (vascular endothelial growth factor A): disease progression, ISO PMID:23642997
- Vnn1 (vanin 1): ISO from CTD PMID:17145956

Genes annotated directly: IAGP from MouseDO (11):
- Stat3 (signal transducer and activator of transcription 3)
- Nfil3 (nuclear factor, interleukin 3, regulated)
- Map3k7 (mitogen-activated protein kinase kinase kinase 7)
- Il2ra (interleukin 2 receptor, alpha chain)
- Cd40lg (CD40 ligand)
- Xbp1 (X-box binding protein 1)
- Muc2 (mucin 2)
- Il2 (interleukin 2)
- Tcra (T cell receptor alpha chain)
- Runx3 (runt related transcription factor 3)
- St6galnac1 (ST6 (alpha-N-acetyl-neuraminyl-2,3-beta-galactosyl-1,3)-N-acetylgalactosaminide alpha-2,6-sialyltransferase 1)

Shown not to apply (1):
- Il10 : no association, ISO PMID:27468578

Disease: inflammatory bowel disease
An intestinal disease characterized by inflammation located in all parts of digestive tract.
Identifier: DOID:0050589
Synonyms: inflammatory bowel diseases
Parent terms: is a gastroenteritis; is a intestinal disease
Child terms with annotated genes: colitis (294); inflammatory bowel disease 17 (1); inflammatory bowel disease 10 (1); inflammatory bowel disease 12 (1); inflammatory bowel disease 19 (1); inflammatory bowel disease 1 (4); inflammatory bowel disease 13 (1); inflammatory bowel disease 14 (1); inflammatory bowel disease 16 (1); inflammatory bowel disease 28 (1); inflammatory bowel disease 25 (2); inflammatory bowel disease 29 (1); Crohn's disease (135); Neonatal Inflammatory Skin and Bowel Disease (2); INFLAMMATORY BOWEL DISEASE, IMMUNODEFICIENCY, AND ENCEPHALOPATHY (1)
